Organism: Homo sapiens
Source: Human Phenotype Ontology gene annotations

Genes with this phenotype in their diseases (1):
- POMGNT1 (protein O-linked mannose N-acetylglucosaminyltransferase 1 (beta 1,2-)): muscular dystrophy-dystroglycanopathy (congenital with brain and eye anomalies), type A3 (OMIM:253280)

Phenotype: Enlarged flash visual evoked potentials
Identifier: HP:0008045
Synonyms: High flash visual evoked potentials
Parent terms: is a Abnormal amplitude of flash visual evoked potentials
